Organism: Homo sapiens
Source: ENCORI (starBase), predicted sites supported by Argonaute CLIP-seq

Targets (379):
ABCA2, ABCA3, ABHD12, AC007192.1, AC093525.2, AC132217.2, ACO2, ADAP1, ADGRB2, AFAP1, AFDN, AFF1, AGAP3, AGO1, AGPAT3, AK5, AKT1S1, AL441992.2, AMFR, AP1B1, APLN, ARFRP1, ARHGAP17, ARL8A, ASAP1,
ASCC2, ASPNAT, ASXL1, ATCAY, ATF7, ATN1, ATP1A3, ATP2A2, ATP5F1D, ATP6V0A1, ATP6V0C, ATP8B2, ATXN2L, AURKA, BBC3, BCAM, BCL2L2-PABPN1, BEGAIN, BICRA, BIRC5, BRD4, C1QTNF5, C1RL, C6orf141, CAMK2N2,
CAMTA2, CAPNS1, CBARP, CBFA2T3, CBL, CBX6, CCDC97, CD151, CDK19, CDK6, CDKN1A, CELF2, CGGBP1, CHMP1A, CHMP7, CHST1, CITED2, CKB, CLCN6, CLDND1, CLTC, CNOT12, COL27A1, COL5A1, COL7A1,
CORO1B, CPLX1, CREBBP, CRTC1, CSRP1, CTNNA1, DCAF10, DCAF15, DDIT4, DGKD, DIDO1, DIO2, DLG5, DNAJC16, DST, DYSF, EEF1A2, EEF2, EFNB1, EIF4G1, ELAVL1, ELOF1, EMP3, EP400, FADS1,
FAM120A, FAM168B, FAM43A, FBN2, FBXL16, FERMT2, FKBP8, FMN2, FMNL3, FOXK1, FOXP4, FRMD8, FXYD5, FZD2, GATAD2A, GIT1, GLI3, GMEB2, GNB1, GOLGA2, GOLGA3, GPAT4, GPR173, GRB10, GRK6,
GRWD1, GSK3A, H2AX, HAND1, HAX1, HCFC1, HIC2, HIP1R, HIPK2, HOXA3, HOXC11, HPCAL1, IGF2, IGF2BP2, IL18BP, ILF3, INO80D, INPPL1, INS-IGF2, IP6K1, IRGQ, ITSN1, JAG2, JOSD1, JPT2,
JUNB, JUND, JUP, KCTD12, KDM2A, KIF3C, KIFC2, KLC1, KLF16, KLF7, KMT2D, KPNA6, L1CAM, LAMA5, LGALS3BP, LGI3, LMTK3, LRATD1, LRP5, MAD2L2, MAF, MAGEH1, MAP4, MAPK7, MAPK8IP2,
MARVELD1, MAST3, MCF2L, MECP2, MED24, MEGF9, MEIS1, MEN1, MFRP, MGP, MIDN, MIEF1, MIER2, MINK1, MLLT1, MMP15, MMRN1, MOCS2, MRGBP, MRPL12, MSI1, MTA1, MTSS2, MYH9, MYO1D,
N4BP3, NAV2, NCDN, NCOR1, NDRG1, NDST1, NECTIN2, NFIX, NISCH, NKX3-2, NONO, NOTCH2, NPTX1, NSD2, NUB1, NUCB1, NUP50, NXF1, OPA3, OTUB1, PABIR2, PABPN1, PACS1, PACSIN2, PAK4,
PALLD, PCDH1, PCGF2, PCGF3, PCYT2, PDGFA, PFKFB4, PFN1, PHACTR4, PHB2, PHF12, PIK3R2, PIP5K1C, PLEC, PLXNA3, PNPLA2, PNRC1, POGLUT3, PPFIA3, PPM1F, PPM1L, PRDM6, PREX1, PRKCD, PRKCSH,
PROSER3, PRR12, PRR22, PTBP1, PTGES2, PTPN1, PYGB, QSOX2, R3HDM1, RABL6, RANBP9, RCN3, RDH10, REPIN1, RERE, REXO1, RHOB, RLIM, RNPEPL1, RNPS1, RPL28, RPL29, RRP1, RRP1B, RTL8B,
RTL8C, SALL1, SBF1, SBK1, SCRT1, SCYL1, SDF4, SEC14L1, SEMA6C, SEPTIN3, SETD1B, SH3BGRL2, SH3GL1, SH3PXD2B, SHANK3, SHISA5, SIK1, SIX2, SKI, SLC10A7, SLC25A1, SLC41A1, SLC6A11, SLITRK1, SLX9,
SMAD3, SMARCC2, SMNDC1, SNCB, SOBP, SOD3, SOX12, SPATA2, SPEN, SPOUT1, SPPL3, SRF, STK17B, STRN4, STX1A, STXBP1, SUGP2, SYAP1, SYNGR2, SYPL1, TACC3, TAX1BP3, TBC1D16, TBX1, TCF7L2,
TENM2, TET3, TFAP2C, TGFB1, THSD4, TINAGL1, TIPE1, TLX3, TMEM127, TMEM129, TMEM63A, TMEM63C, TNFAIP1, TNRC18, TNS2, TPRN, TRAF3, TRAPPC14, TRIM71, TRIO, TTYH3, TUBB6, UBE2E2, UFC1, UHMK1,
UNC13A, URB1, USF2, USP11, USP2, VPS37B, VSTM2L, WWP2, XIAP, XPO6, YWHAQ, ZBTB7B, ZC3H18, ZC3H7B, ZCCHC14, ZCCHC24, ZDHHC12, ZDHHC17, ZFHX2, ZFHX3, ZFP36L1, ZMIZ2, ZNF213, ZNF362, ZNF385A,
ZNF628, ZNF703, ZNF710, ZNF865

microRNA: hsa-miR-3180
